Organism: Homo sapiens
Source: Rat Genome Database disease ontology annotations
Evidence codes: EXP inferred from experiment; IAGP association of genotype and phenotype; IEP expression pattern; ISO sequence orthology

Genes annotated directly (12):
- ADRB2 (adrenoceptor beta 2): EXP from CTD PMID:27400929
- BECN1 (beclin 1): IEP PMID:21592995
- CCR1 (C-C motif chemokine receptor 1): ISO PMID:18158733
- CD274 (CD274 molecule): ISO PMID:20876353; ISO PMID:31105690
- CXCL8 (C-X-C motif chemokine ligand 8): susceptibility, IAGP PMID:25751776
- E2F1 (E2F transcription factor 1): IEP PMID:11896158
- IDO1 (indoleamine 2,3-dioxygenase 1): ISO PMID:30770561
- IL33 (interleukin 33): ISO PMID:27334012
- IL33R (interleukin 33 receptor): ISO PMID:27334012 | severity, ISO PMID:27334012
- MMP9 (matrix metallopeptidase 9): IEP PMID:17529876
- OPRM1 (opioid receptor mu 1): EXP from CTD PMID:27400929
- PDCD1 (programmed cell death 1): ISO PMID:31105690

Further genes annotated to more specific terms (49):
CCR2, LTA, GDNF, TYROBP, TBK1, TCF20, STAT4, AQP4, TICAM1, TLR2, MAVS, ACE, RIGI, CALCA, UNC93B1, RNASEL, TLR4, CCR5, IFNL1, KIR3DS1, RIPK3, TRAF3, VWF, MMP2, CAMK2N1,
OLIG2, CD40LG, IRF3, CD40, TLR9, NEFL, IRF5, S100B, SNORA31, CDK5, IFIH1, RFC1, APOE, MFN1, BACE1, STING1, CX3CR1, APP, LCN2, CD68, TREM2, TLR3, PALB2, CALCR

Disease: viral encephalitis
An encephalitis that involves inflammation of the brain caused by viral infection.
Identifier: DOID:646
Synonyms: epidemic encephalitides; epidemic encephalitis; viral infectious encephalomyelitis
Parent terms: is a Central Nervous System Viral Diseases; is a Infectious Encephalitis
Child terms with annotated genes: progressive multifocal leukoencephalopathy (1); subacute sclerosing panencephalitis (4); Herpes Simplex Encephalitis (26); Arbovirus Encephalitis (16); HIV Encephalitis (6)
